Organism: Rattus norvegicus
Source: Alliance of Genome Resources disease annotations
Evidence codes: IEA electronic annotation

Associated genes (2):
- Ins1 (insulin 1): implicated via orthology, IEA based on INS (Hsa)
- Ins2 (insulin 2): implicated via orthology, IEA based on INS (Hsa)

Disease: maturity-onset diabetes of the young type 10
A maturity-onset diabetes of the young that has material basis in heterozygous mutation in the INS gene on chromosome 11p15.5.
Identifier: DOID:0111108
Synonyms: MODY10
Parent terms: is a maturity-onset diabetes of the young
